Factor: YEATS4 (YEATS domain containing 4)
Organism: Homo sapiens
Source: ChIP-Atlas target genes
Method: ChIP-seq peaks within 1 kb of the transcription start site, averaged over public experiments; at most 1,000 genes are listed

Genes ranked by mean peak score (1000):
NPAS4, IQSEC3, XKR7, NME1-NME2, NME1, YARS1, S100PBP, LRRC59, G6PC3, PMS2, AIMP2, SRSF6, SEC23A, FRA10AC1, IPO4, IARS1, TMEM186, PMM2, SEC14L1, DUS1L, MTHFD1L, CDK5RAP1, RABGGTA, MTRNR2L8, PLEKHM3,
RAB37, SCFD1, MRPL3, DDX1, MTF2, GTF3C3, AAR2, SNX5, MGME1, NARF, ZNF460, MFF, DDX42, CCDC47, CCDC88A, MTRNR2L2, LTV1, GORASP2, MRPL44, GARS1, TVP23B, INTS12, GSTCD, SAR1B, TOP3B,
DCP1A, STX16, KMT2E, HTR5A, TRDMT1, CCNL1, HEATR5A, FAM227B, DTWD1, NSFL1C, COMMD2, GFPT1, SEC31A, NCOA5, SLC25A21, NDUFAF5, ESF1, GEMIN7, WDR43, RUSF1, PEX3, ADAT2, TRIAP1, TMA16, RPS15A,
DRG2, RAD54L2, USP30, CLTC, TSEN15, GCN1, DPY19L4, WTAP, SOD2, NUF2, RANBP2, TMEM214, SEC24A, PBRM1, GNL3, DTD2, MIA2, ACSF3, PSMF1, GDI2, RPL5, USPL1, SRRM3, HMGB1, CELSR3,
RPS7, ATIC, RSL1D1, PLK3, TIGD1, EIF4E2, MRPL40, HIRA, MAGOHB, TSPAN10, NPLOC4, GTF2H2C, GTF2H2, SLC35A3, HAAO, MRPL21, IGHMBP2, ITFG2, EIF2S2, C17orf75, OPA1, PET117, KAT14, CTNNB1, CPLX2,
INSM2, METTL1, EEF1AKMT3, RPSA, ARF1, ABCC6, KANSL3, CSTF1, AURKA, SCRT1, NEURL2, CTSA, L1CAM, CHGB, NOL7, SUPT7L, SLC4A1AP, MRPL39, UBE2V2, NDUFS3, KBTBD4, EEF1A1, CWC25, NUBP1, ZNF23,
NDUFAB1, STX18, CPPED1, BRMS1L, SPRYD4, PAAF1, COA4, SNRPB, ARHGDIA, TVP23C, AEN, TMEM242, NIPSNAP1, UBFD1, EARS2, ZC3H6, TRPC4AP, SNRPD1, FPGS, COPS7B, CUL7, XPOT, ATXN2L, MARCHF7, GNG4,
ZNF391, VCPKMT, C1QBP, LUC7L, HM13, TM9SF1, NRL, DCAF11, RRP1B, HSF2BP, TBC1D19, MED23, RABGGTB, HEMK2, MRPL58, ENOSF1, CCDC86, MTIF2, SLC24A1, INTS14, PSMD3, PCBP1, NOL10, NRAS, ZNF292,
HDAC4, RSPH3, SUPT3H, PIGO, GTF2H2C_2, SRSF1, RPL10A, NLE1, NCSTN, COPA, DCAF10, ZNF337, CFAP410, TMEM101, TACO1, TRIP4, FBXW8, PRKRA, PJVK, KMT2D, SF3A3, CCT2, GOLGA3, AP3S2, THUMPD1,
SECISBP2, DDX19A, UTP4, DERPC, CHTF8, POLR1B, BNIP1, ASPSCR1, HEATR3, PRMT5, POLR2C, DNAJC2, SEC13, TEFM, MRPL15, MRPL12, SEC24C, AGK, THNSL1, NOP58, MXD1, TSLIG3B, XRN2, DMAP1, GID8,
DIDO1, SF3B6, LAPTM4A, FAM228B, HERPUD1, MNAT1, TM9SF4, P4HB, PLK1, EPRS1, AGMAT, TMEM177, ATRN, RPL37A, TSN, PPP2R3B, COMMD1, CCT4, PSME3, COPG1, MRPS26, TRIM27, POLE4, MRPL4, WASHC2C,
ARL5A, HSPE1-MOB4, HSPE1, HSPD1, AHCY, SLC6A9, G2E3, BCAT1, SURF6, TRMT61B, HECTD1, ACBD3, PTEN, KLLN, THUMPD2, SNRPE, GLRA1, MOB4, PARL, NAA20, GPT2, NUCLEOLIN, RPL27, SLC33A1, COG7,
VPS9D1, EIF2D, PNPT1, MAP4, SRP54, HDDC2, CCDC107, MAZ, MTG1, AKR1A1, FOXJ3, STAT1, LRRC37A3, NIFK, DSN1, NOXA1, RPL37, ITGB3BP, EFCAB7, COPB1, ZNF565, ZNF146, HUS1, GCFC2, RBM12,
CPNE1, SEC22B, RPL21, WDR36, UBA52, ZKSCAN2, SGTA, TBCB, POLR2I, LARS1, CCNC, SCAND1, MRPS5, KIF16B, HMGA1, METTL9, COPS8, SNRNP200, RNASEH1, POLR3D, SLC39A13, PRKAR1B, UQCC6, ZNF770, PTCD3,
POLR1A, TMED2, RBM3, PGK1, STC2, NBN, ARFGAP1, GOT2, SCRT2, PCID2, MRPL1, CUL4A, WDR45B, IFT38, BCL2L11, SNF8, PTBP1, EEF2K, CCDC57, RPL22, RIF1, IST1, PIP4K2B, KICS2, MMAA,
HEXD, PTDSS1, MTERF3, TUBGCP3, KATNA1, GABPB1, POLR3B, VTA1, NMBR, MRPS31, SGF29, LONP1, CATSPERD, MAK16, EPHA10, AARS2, TBC1D13, SLC30A5, RPF2, MARCHF8, ANAPC10, ABCE1, SNRPB2, PPAN-P2RY11, PPAN,
RABL2B, PYURF, PIGY, HERC3, GMCL1, SLC7A6OS, PRMT7, MRPL48, NEU4, ZSCAN12, ZNF202, XYLB, PYGB, DARS1, CPSF1, NDUFAF1, FASTKD4, ZNF518A, FERMT1, EIF1, CFAP20, ZNF76, PDK1, MRM3, GLOD4,
TTLL4, FUS, DR1, PPP4R3B, OST4, GINS1, POLR3E, BIRC5, RANBP3, MTHFD2, TSLIG3A, RRN3, C15orf61, TRMT2A, RANBP1, BLOC1S6, TOB2, MTRFR, RRP15, BUD13, UBE2D3, CCDC97, BARHL1, THOC1, TATDN3,
NSL1, MMADHC, SSBP1, MANBAL, UTP25, SOX12, BRF2, ZNF3, SRCAP, NHEJ1, MST1, LOC730183, TRMT6, TIMMDC1, MCM8, HEATR6, EDC4, RLF, COX16, ZSCAN9, WDR11, TBL1X, PDIA5, KIF15, KIAA1143,
INTS5, TRMO, TMEM41A, MRPL27, HSPA9, EME1, MDC1, MRPS34, EME2, USP32, HPS5, GTF2H1, NECAP2, PRORP, PPP2R3C, NOP14, GRK4, NT5C, TMEM230, ACYP2, CNPY3, NOC3L, ZGPAT, PALB2, MPHOSPH10,
MCEE, DCTN5, ARFRP1, MBD3, RPS8, KDM1A, NOB1, UCKL1, METTL5, MOGS, KPNB1, EXD2, SMG8, KDM3A, ANKAR, HEXIM2, VAMP5, RPL23A, RPL13, MITD1, BMS1, ARF4, MRPS18C, HELQ, DNPH1,
ACY1, RPL23, PSMG4, ING5, B4GALT7, KIZ, PLD6, HDAC2, EIF3CL, EIF3C, ZFPL1, LOC100287896, LIPT2, CDCA5, TRMU, ODC1, FAM133B, EAPP, CYP20A1, ZNF165, POLR2D, RDH14, IP6K2, EIF2AK3, RMND5A,
DIMT1, RPS16, RNMT, MIMS1, ABCB6, CALM1, STK4, MRPL20, ZNF219, DYNLT2, NCOA3, ERMARD, PSMD9, PPA1, NDUFA12, HPD, ERCC1, SMIM26, LDHA, RUVBL1, EEFSEC, TOP1, RSAD1, RPS6, IRF9,
FAM177A1, ANKRD40, ZNF721, PIGG, NUP54, PYCR1, RNPS1, PRPF6, EIF3B, DDX19B, BIRC6, EIF4A3, ABCF1, KCTD5, KNOP1, PARK7, MARS1, C1orf53, ARHGAP9, SLC17A9, SLC35H1, CRLS1, TMED9, SRSF11, PSMD7,
POLE3, LRRC40, C9orf43, ZNF451, SPTSSA, SHLD2, GLUD1, NUS1, C8orf33, ARCN1, SNRNP70, ZNG1A, ARID4A, PPIL1, UGDH, TTC4, DDX5, CGGBP1, C3orf38, SMAD5, RPS19, PAFAH2, TUBB2A, SUPT16H, SLX1B,
SLX1A, RTEL1, RPL24, NAGK, BOLA2B, BOLA2, HNRNPR, BOLA2-SMG1P6, SLC25A10, NFAT5, GZF1, FANCL, TMEM248, RBM28, EIF4A1, CYCS, BOLA3, TUBA1B, MSTO1, NTSR2, NDUFC2-KCTD14, NDUFC2, BBS1, ZNF341, THUMPD3,
TTC7A, SLC25A51, MCFD2, STAM2, ZNF783, ZCCHC4, TMED3, TMEM216, PDXDC1, SLC33A2, MCM7, LARP1B, IMMT, AP4M1, ALKBH3, WDR89, TPD52L2, RPL31, GAR1, GTF2IRD2B, RPL32, NFKBIA, ZNG1B, ERCC6L2, ZNF2,
MRPS2, PIERCE1, GOSR2, EIF1AD, BANF1, AQR, ZNF232, UCHL3, RPS15, NACA, DUS2, DDX28, COMMD6, RAD50, NDUFS7, NCBP3, DGCR8, CNBP, ADSL, RNF6, NDUFA10, MSL2, LAMP1, FGFBP3, WDR12,
SLX9, CARF, TENT4A, NT5DC1, ASNS, ASCC1, ANAPC16, AKTIP, ZNF593, EIF2AK1, C1orf232, ADPGK, PINX1, DHRS4, LUC7L3, PTPN2, SFXN4, SEC22C, NKTR, CCNI, ARL2BP, ZBTB45, RRP8, PPP1R21, PCNX4,
ILK, ATP7B, ALG11, ALDOA, SMARCD2, USO1, UNK, PCMT1, AURKAIP1, VMP1, TRNT1, PTRH2, EPB41L4B, ZNF121, NELFCD, GPCPD1, SLC30A6, NGEF, TARS1, ENO1, BAIAP2, ICE2, QTGAL, TMED7-TICAM2, TMED7,
DBI, C2orf76, SRPRB, RRP1, AP5S1, ZNF326, USP42, ZMPSTE24, UFL1, POFUT1, PLAGL2, GGA2, USE1, RBBP6, PPM1D, HINT3, TRUB2, PDAP1, COQ4, BUD31, TINF2, R3HCC1, PRMT3, FAM168B, ABT1,
PXT1, NR1H3, KCTD20, ACP2, VARS2, THTPA, GOLGA5, FARSB, CALM2, C6orf136, ZNFX1, XTBD1, TSR1, SGSM2, RAB1A, KNTC1, SRA1, SARAF, FITM2, SETD5, ADPRS, ZBTB35, RHOT2, DNAJC11, PKP4,
NEDD8-MDP1, NEDD8, GMPR2, ZSCAN26, POC1A, GTF3C4, DDX31, PANK2, DUSP28, ANKMY1, ADAM17, TPD52, PUS1, ATXN1L, ANKRD36C, ANKRD36, ANAPC11, ALYREF, TRIP11, ROMO1, NFS1, LENG8, GNE, PNN, PHF3,
THAP9, TUT1, TENT4B, RPL29, NAT10, TSFM, REXO5, MRS2, ERI2, RPS3A, PGRMC2, MAGEF1, KDELR2, PPP1R3E, PRR3, GNL1, DDX18, CSE1L, CLK3, YIF1A, PFN2, NXT1, LHFPL5, DUSP11, AJUBA,
YEATS4, DNAJC10, SNX17, EIF2B4, ZC3H15, FASTKD2, SZT2, MED8, SRPRA, NME6, CLK1, URB2, TAF5L, MTHFS, MDM4, SIRAL2, XRCC5, QTRT1, DTWD2, CZIB, C10orf88, ACBD6, ZNF598, TRAPPC6B, SNAP47,
SLC16A1, JMJD4, COA7, MRPL42, EEF1AKMT4-ECE2, EEF1AKMT4, ALG3, LRP2BP, ANKRD37, TRIB3, RFX3, MTBP, MRPS35, MRPL13, ZCCHC7, USP10, STAG1, MRPL17, GTF3A, ZNF274, ARL6IP1, HEMK1, PNPO, MRPS15, VPS33A,
PIGW, MYO19, L3HYPDH, JKAMP, CCDC88C, CAMLG, NDUFB3, HYCC2, COPS6, CDC73, ESCO1, USP36, POLR2J3, NUDCD1, MRTFB, ATF2, FTCDNL1, AFG1L, MED20, LONP2, BYSL, AGPS, ABCC11, DDX46, CYP51A1,
UTP3, EFTUD2, DNAAF19, OXSM, NGLY1, ERCC5, EIF3M, CLCN7, RBM18, MRRF, MAN2C1, KDM4C, AGL, NBPF1, KCTD18, GNAT2, FANCC, AMPD2, ZNF696, NCKIPSD, RAB33B, DCLRE1C, TPX2, RPL6, RIOK1,
CAGE1, RIMOC1, TTC23L, LAMTOR5, HBQ1, PMPCA, MTLN, ENTR1, COQ2, TOMM6, TBL3, OGT, HEXA, STARD7, SND1, RBM45, NCBP2AS2, NCBP2, MDP1, IER3IP1, TOMM34, TMEM268, THOC5, RFC1, NCK1,
RINT1, PSMD14, METTL8, DCAF17, SRP68, LDAH, ALG1, ACTR5, NCOA7, RETREG2, MIS18BP1, GOLGA1, CNPPD1, ZNF142, PPIH, BCS1L, AKAP9, TATDN1, SPOP, SEH1L, SCAF8, RBL1, NSA2, NOC4L, NDUFB9
